Organism: Homo sapiens
Source: miEAA, miRTarBase mature

microRNAs (18):
- hsa-miR-138-2-3p
- hsa-miR-146a-5p
- hsa-miR-20a-3p
- hsa-miR-329-3p
- hsa-miR-33a-5p
- hsa-miR-33b-5p
- hsa-miR-362-3p
- hsa-miR-382-3p
- hsa-miR-3941
- hsa-miR-4789-3p
- hsa-miR-4789-5p
- hsa-miR-5010-3p
- hsa-miR-579-3p
- hsa-miR-603
- hsa-miR-6501-3p
- hsa-miR-664b-3p
- hsa-miR-8485
- hsa-miR-889-3p

microRNA set: ITGBL1
